Organism: Homo sapiens
Source: Harmonizome dataset WikiPathways Pathways 2024
Set type: pathway
Association: protein-pathway associations from curated pathways
Measurement: association by literature curation

Genes (9):
- FECH (ferrochelatase)
- ALAD (aminolevulinate dehydratase)
- HMBS (hydroxymethylbilane synthase)
- UROS (uroporphyrinogen III synthase)
- ALAS1 (5'-aminolevulinate synthase 1)
- CPOX (coproporphyrinogen oxidase)
- UROD (uroporphyrinogen decarboxylase)
- ALAS2 (5'-aminolevulinate synthase 2)
- PPOX (protoporphyrinogen oxidase)

Set: Heme biosynthesis
Link: https://www.wikipathways.org/pathways/WP561.html
